Organism: Caenorhabditis elegans
Source: WormBase phenotype annotations

Genes whose perturbation gives this phenotype (18):
- acox-1.1 (Acyl-coenzyme A oxidase acox-1.1): (RNAi) WBPaper00061476
- apa-2 (AP-2 complex subunit alpha): (allele) WBPaper00042286
- C25G6.3 (AMP-dependent synthetase/ligase domain-containing protein): (RNAi) WBPaper00061476
- cat-4 (GTP cyclohydrolase 1): (RNAi) WBPaper00061476
- cho-1 (High-affinity choline transporter 1): (allele) WB:WBVar00249421
- clk-1 (NADPH-dependent 3-demethoxyubiquinone 3-hydroxylase, mitochondrial): (allele) WB:WBVar00144863
- daf-22 (Non-specific lipid-transfer protein-like 2): (RNAi) WBPaper00061476
- elpc-1 (Elongator complex protein 1): (allele) WBPaper00035920
- elpc-3 (Elongator complex protein 3): (allele) WBPaper00035920
- gsk-3 (Glycogen synthase kinase-3): (RNAi) WBPaper00061476
- hpa-1 (Receptor L-domain domain-containing protein): (allele) WBPaper00046137
- pak-2 (Serine/threonine-protein kinase pak-2): (RNAi) WBPaper00061476
- pept-1 (Peptide transporter family 1): (RNAi) WBPaper00061476
- rsks-1 (Ribosomal protein S6 kinase beta): (allele) WBPaper00036348
- uaf-1 (Splicing factor U2AF 65 kDa subunit): (allele) WBPaper00046110
- unc-29 (Acetylcholine receptor subunit beta-type unc-29): (allele) WBPaper00032995
- unc-43 (Calcium/calmodulin-dependent protein kinase II association-domain domain-containing protein;Calcium/calmodulin-dependent protein kinase type II): (allele) WBPaper00065929
- unc-63 (Acetylcholine receptor subunit alpha-type unc-63): (allele) WBPaper00034750

Further genes annotated to more specific terms (81):
abtm-1 acy-1 adsl-1 age-2 atf-6 C30F12.2 C30H6.9 ced-10 chn-1 clu-1 cnb-1 coq-1 daf-10 daf-18 dat-1 dhhc-1 dhhc-10 dhhc-12 dhhc-14 dhhc-6 dkf-1 DL2.1 DL2.2 dnj-14 dop-3
drp-1 eat-16 eat-3 egl-10 egl-4 elp-1 fahd-1 flp-1 fzo-1 gcn-2 glb-3 glit-1 glr-1 gpd-1 gpd-4 haf-1 him-4 hlb-1 hsp-4 ina-1 ire-1 jph-1 ketn-1 lev-11 mak-1
mctp-1 mig-15 mig-2 molo-1 nmr-1 osm-3 osm-6 pat-10 pek-1 polg-1 ppt-1 rab-3 rsbp-1 sdha-2 snf-1 swip-10 T09B4.2 tax-6 tni-1 tsp-17 unc-13 unc-18 unc-22 unc-23 unc-25
unc-45 unc-49 unc-52 unc-73 vha-12 xbp-1

Phenotype: swimming variant
Animals exhibit variations in movement in liquid from that observed for control animals.
Identifier: WBPhenotype:0001700
Parent terms: is a movement variant
Child terms with annotated genes: thrashing reduced (61); thrashing increased (9); swimming induced paralysis (18)
